Organism: Arabidopsis thaliana
Source: Gene Ontology annotations
Aspect: biological process
Evidence codes: IEA electronic annotation

Genes annotated directly (3):
- AT5G17660 (tRNA (guanine-N-7) methyltransferase): involved in, IEA
- AT5G24840 (tRNA (guanine-N-7) methyltransferase): involved in, IEA
- TRM82 (Transducin/WD40 repeat-like superfamily protein): involved in, IEA

GO term: tRNA (guanine-N7)-methylation
The process whereby a guanine in a tRNA is methylated at the N7 position of guanine.
Identifier: GO:0106004
Parent terms: is a tRNA methylation; is a RNA (guanine-N7)-methylation
